# sensory perception of light stimulus

Organism: Xenopus tropicalis
Source: Gene Ontology annotations
Aspect: biological process
Evidence codes: IBA biological aspect of ancestor; IEA electronic annotation

The series of events required for an organism to receive a sensory light stimulus, convert it to a molecular signal, and recognize and characterize the signal. This is a neurological process.

Genes annotated directly (3):
- adgrv1 (adhesion G protein-coupled receptor V1): acts upstream of or within, IEA
- pcdh15 (protocadherin-related 15): acts upstream of or within, IEA
- ush1g (Usher syndrome 1G (autosomal recessive)): acts upstream of or within, IEA | involved in, IBA

Further genes annotated to more specific terms (111):
arr3, cabp1, cabp2, cabp4, cacna1f, cryba1, cryba1.2, cryba2, cryba4, crybb1, crybb2, crybb3, crybg3, cryga, cryga.2, cryga.3, cryga.4, cryga.5, cryga.6, cryga.7, crygbl.2, crygdl, crygdl.11, crygdl.12, crygdl.13,
crygdl.14, crygdl.15, crygdl.16, crygdl.17, crygdl.19, crygdl.2, crygdl.22, crygdl.23, crygdl.24, crygdl.25, crygdl.27, crygdl.28, crygdl.29, crygdl.30, crygdl.31, crygdl.32, crygdl.33, crygdl.35, crygdl.37, crygdl.4, crygdl.40, crygdl.43, crygdl.44, crygdl.45, crygdl.48,
crygdl.5, crygdl.7, crygdl.9, crygdl2.2, crygn, gja3, gnat1, grk1, guca1a, guca1b, guca1bl, gucy2f, impg1, impg2, LOC100379842, LOC100490478, LOC100490647, LOC100490813, LOC100490987, LOC100492272, LOC100497279, LOC100498474, LOC101730653, LOC101731166, LOC101731459,
LOC101731560, LOC101731848, LOC108644466, LOC116406455, LOC116406474, LOC116406504, LOC116412008, LOC116412112, LOC116412113, LOC116412118, LOC116412119, nxnl2, opn1lw, opn1sw, opn1sw2, opn4, opn4b, opn5, opn7b, opn8, opnpl [provisonal], opnpp, opnpt, pde6c, pde6g,
pde6h, prph2, prph2l, rgr, rgs9bp, rho, rom1, rrh, tmtopn2, tmtopnb, tmtops

Identifier: GO:0050953
Parent terms: is a sensory perception
Child terms with annotated genes: visual perception (112); detection of light stimulus involved in sensory perception (2)
